Organism: Homo sapiens
Source: DSigDB
Evidence: PubChem bioassay activity

Targets (4):
- CYP1A2 (cytochrome P450 family 1 subfamily A member 2)
- CYP2C19 (cytochrome P450 family 2 subfamily C member 19): Potency 5.0119 uM
- CYP2C9 (cytochrome P450 family 2 subfamily C member 9): Potency 0.1995 uM
- CYP3A4 (cytochrome P450 family 3 subfamily A member 4): Potency 0.1585 uM

Compound: DEXMEDETOMIDINE
